Organism: Danio rerio
Source: FishEnrichr library GO Biological Process 2018
Set type: genes annotated to a Gene Ontology biological process

Genes (10):
cav1, cbl, cblb, cblc, sh3bp5a, sh3bp5b, sh3bp5la, sh3bp5lb, zfyve28, zgpat

Gene set: negative regulation of protein tyrosine kinase activity (GO:0061099)
